# Trh

Organism: Mus musculus
Source: miEAA, NPInter mature

microRNAs (2):
- mmu-miR-1943-5p
- mmu-miR-691
